Organism: Canis lupus familiaris
Source: Gene Ontology annotations
Aspect: molecular function
Evidence codes: IBA biological aspect of ancestor; IEA electronic annotation

Genes annotated directly (1):
- RNF111 (ring finger protein 111): enables, IBA

Genes annotated directly: enables, IEA (28):
ACVR1B, AXIN1, BMPR1A, CITED2, CREB3L1, CTNNB1, DDX5, DROSHA, FERMT2, FOXH1, IPO7, LOC612523, MEF2A, PURA, RANBP3L, SMAD2, STUB1, TCF12, TGFBR1, TGFBR2, TGFBR3, TGFBRAP1, TOB1, USP15, YY1,
ZBTB7A, ZC3H3, ZMIZ1

Genes annotated directly: enables, IBA; IEA (5):
- ACVR1 (activin A receptor type 1)
- HIPK2 (homeodomain interacting protein kinase 2)
- MAGI2 (membrane associated guanylate kinase, WW and PDZ domain containing 2)
- SMURF1
- SMURF2

Genes annotated directly: enables, IEA; IBA (4):
SKI, SKIL, SKOR1, SKOR2

Further genes annotated to more specific terms (19):
MEN1, SMAD3, FOS, SMAD4, AXIN2, TRIM33, SMAD7, LDLRAD4, SMAD9, MYOCD, SMAD6, PMEPA1, JUN, CITED1, SMAD1, RGCC, SMAD5, GATA4, ANKRD1

GO term: SMAD binding
Binding to a SMAD signaling protein.
Identifier: GO:0046332
Parent terms: is a protein binding
Child terms with annotated genes: co-SMAD binding (5); I-SMAD binding (13); R-SMAD binding (18)
